Organism: Mus musculus
Source: Gene Ontology annotations
Aspect: biological process
Evidence codes: IEA electronic annotation; ISO sequence orthology; ISS sequence or structural similarity

Genes annotated directly (1):
- Nme1 (NME/NM23 nucleoside diphosphate kinase 1): involved in, ISS; IEA; ISO

GO term: ITP biosynthetic process
The chemical reactions and pathways resulting in the formation of ITP, inosine triphosphate.
Identifier: GO:0046042
Synonyms: ITP anabolism; ITP biosynthesis; ITP formation; ITP synthesis
Parent terms: is a nucleoside triphosphate biosynthetic process; is a purine ribonucleotide biosynthetic process; is a purine ribonucleoside triphosphate biosynthetic process; is a ITP metabolic process
